# vacuolar proton-transporting V-type ATPase complex

Organism: Rattus norvegicus
Source: Gene Ontology annotations
Aspect: cellular component
Evidence codes: IBA biological aspect of ancestor; IEA electronic annotation; ISO sequence orthology; ISS sequence or structural similarity

A proton-transporting two-sector ATPase complex found in the vacuolar membrane, where it acts as a proton pump to mediate acidification of the vacuolar lumen.

Genes annotated directly (13):
- Atp6v1f (ATPase H+ transporting V1 subunit F): part of, ISO
- Atp6v1g2 (ATPase H+ transporting V1 subunit G2): part of, IEA; ISO
- Atp6ap2 (ATPase H+ transporting accessory protein 2): part of, ISS; ISO
- Vma12 (vacuolar ATPase assembly factor VMA12): part of, ISS; IEA; ISO
- Atp6v1g1 (ATPase H+ transporting V1 subunit G1): part of, IEA; ISO
- Vma22 (vacuolar ATPase assembly factor VMA22): part of, IBA; ISO
- Atp6v0a4 (ATPase H+ transporting V0 subunit a4): part of, IBA; IEA; ISO
- Tcirg1 (T-cell immune regulator 1, ATPase H+ transporting V0 subunit A3): part of, IBA
- Atp6v1g3 (ATPase H+ transporting V1 subunit G3): part of, IEA
- Atp6v1b1 (ATPase H+ transporting V1 subunit B1): part of, ISS; IEA; ISO
- Atp6v0d1 (ATPase H+ transporting V0 subunit D1): part of, ISO
- Atp6v0d2 (ATPase H+ transporting V0 subunit D2): part of, IBA; ISO
- Atp6v0a1 (ATPase H+ transporting V0 subunit a1): part of, IBA

Further genes annotated to more specific terms (16):
Atp6v0e1, Atp6v0a2, Atp6ap1, Atp6v0e2, Atp6v1e2, Atp6v1h, Atp6v1c1, Atp6v1d, Atp6v1e1, Rnasek, Atp6v0c, Atp6v1c2, Bacc1, Atp6v1b2, Atp6v1a, Spaar

Identifier: GO:0016471
Synonyms: vacuolar hydrogen-translocating V-type ATPase complex
Parent terms: is a proton-transporting V-type ATPase complex; part of vacuolar membrane
Child terms with annotated genes: vacuolar proton-transporting V-type ATPase, V0 domain (10); vacuolar proton-transporting V-type ATPase, V1 domain (12); lysosomal proton-transporting V-type ATPase complex (7)
